GO0004190 aspartic type endopeptidase activity
Mus musculus, miEAA, miRWalk GO mature

microRNAs (9):
mmu-miR-181b-5p, mmu-miR-9-5p, mmu-miR-503-5p, mmu-miR-328-3p, mmu-miR-7b-5p, mmu-miR-34b-5p, mmu-miR-195a-5p, mmu-miR-298-5p, mmu-miR-541-5p
